Organism: Homo sapiens
Source: Human Phenotype Ontology gene annotations

Genes with this phenotype in their diseases (26):
- ASXL1 (ASXL transcriptional regulator 1): Bohring-Opitz syndrome (ORPHA:97297, very rare)
- CASZ1 (castor zinc finger 1): 1p36 deletion syndrome (ORPHA:1606, occasional)
- FANCD2 (FA complementation group D2): Fanconi anemia complementation group D2 (OMIM:227646, 1/29)
- FBXO22 (F-box protein 22): Tayoun-Maawali syndrome (OMIM:621184, 3/15)
- FLI1 (Fli-1 proto-oncogene, ETS transcription factor): Jacobsen syndrome (ORPHA:2308, occasional)
- FOXF1 (forkhead box F1): alveolar capillary dysplasia with misalignment of pulmonary veins (OMIM:265380, 4/37); Congenital alveolar capillary dysplasia (ORPHA:210122, occasional)
- GABRD (gamma-aminobutyric acid type A receptor subunit delta): 1p36 deletion syndrome (ORPHA:1606, occasional)
- HSPG2 (heparan sulfate proteoglycan 2): 1p36 deletion syndrome (ORPHA:1606, occasional)
- KCNAB2 (potassium voltage-gated channel subfamily A regulatory beta subunit 2): 1p36 deletion syndrome (ORPHA:1606, occasional)
- LUZP1 (leucine zipper protein 1): 1p36 deletion syndrome (ORPHA:1606, occasional)
- MMP23B (matrix metallopeptidase 23B): 1p36 deletion syndrome (ORPHA:1606, occasional)
- MYCN (MYCN proto-oncogene, bHLH transcription factor): Feingold syndrome type 1 (OMIM:164280)
- PDPN (podoplanin): 1p36 deletion syndrome (ORPHA:1606, occasional)
- PRDM16 (PR/SET domain 16): 1p36 deletion syndrome (ORPHA:1606, occasional)
- PRKCZ (protein kinase C zeta): 1p36 deletion syndrome (ORPHA:1606, occasional)
- RECQL4 (RecQ like helicase 4): Rothmund-Thomson syndrome type 2 (OMIM:268400)
- RERE (arginine-glutamic acid dipeptide repeats): neurodevelopmental disorder with or without anomalies of the brain, eye, or heart (OMIM:616975, 1/10); 1p36 deletion syndrome (ORPHA:1606, occasional)
- RFX6 (regulatory factor X6): hypoplastic pancreas-intestinal atresia-hypoplastic gallbalder syndrome (OMIM:615710, 4/10)
- SETBP1 (SET binding protein 1): Schinzel-Giedion syndrome (ORPHA:798, occasional)
- SIK3 (SIK family kinase 3): spondyloepimetaphyseal dysplasia, Krakow type (OMIM:618162, 1/2)
- SKI (SKI proto-oncogene): 1p36 deletion syndrome (ORPHA:1606, occasional)
- SPEN (spen family transcriptional repressor): 1p36 deletion syndrome (ORPHA:1606, occasional)
- STRA6 (signaling receptor and transporter of retinol STRA6): Matthew-Wood syndrome (ORPHA:2470, occasional)
- TELO2 (telomere maintenance 2): TELO2-related intellectual disability-neurodevelopmental disorder (ORPHA:488642, occasional)
- UBE4B (ubiquitination factor E4B): 1p36 deletion syndrome (ORPHA:1606, occasional)
- WNT7B (Wnt family member 7B): Matthew-Wood syndrome (ORPHA:2470, occasional)

Phenotype: Annular pancreas
A congenital anomaly in which the pancreas completely (or sometimes incompletely) encircles the second portion of duodenum and occasionally obstructs the more proximal duodenum.
Identifier: HP:0001734
Parent terms: is a Abnormal pancreas morphology
